# Pediatric ulcerative colitis

Organism: Homo sapiens
Source: Enrichr library Rare Diseases AutoRIF Gene Lists
Set type: genes associated with a disease
Resource: https://amp.pharm.mssm.edu/geneshot/

Genes (129):
- ABCB1 (ATP binding cassette subfamily B member 1)
- ABCC1 (ATP binding cassette subfamily C member 1 (ABCC1 blood group))
- ABCC5 (ATP binding cassette subfamily C member 5)
- ADA (adenosine deaminase)
- ADAM30 (ADAM metallopeptidase domain 30)
- ADK (adenosine kinase)
- C4A (complement C4A (Chido/Rodgers blood group))
- C4B (complement C4B (Chido/Rodgers blood group))
- CCL11 (C-C motif chemokine ligand 11)
- CCL20 (C-C motif chemokine ligand 20)
- CCL24 (C-C motif chemokine ligand 24)
- CCR10 (C-C motif chemokine receptor 10)
- CCR6 (C-C motif chemokine receptor 6)
- CCR9 (C-C motif chemokine receptor 9)
- CD14 (CD14 molecule)
- CD4 (CD4 molecule)
- CD40 (CD40 molecule)
- CD68 (CD68 molecule)
- CD80 (CD80 molecule)
- CD86 (CD86 molecule)
- COL7A1 (collagen type VII alpha 1 chain)
- CRP (C-reactive protein)
- CTNNB1 (catenin beta 1)
- CXCL5 (C-X-C motif chemokine ligand 5)
- CYBA (cytochrome b-245 alpha chain)
- DLST (dihydrolipoamide S-succinyltransferase)
- EGF (epidermal growth factor)
- ELMO1 (engulfment and cell motility 1)
- EPCAM (epithelial cell adhesion molecule)
- F2 (coagulation factor II, thrombin)
- FAP (fibroblast activation protein alpha)
- FERMT1 (FERM domain containing kindlin 1)
- FH (fumarate hydratase)
- FOXP3 (forkhead box P3)
- FUT2 (fucosyltransferase 2 (H blood group))
- GAN (gigaxonin)
- GATA3 (GATA binding protein 3)
- GBA1 (glucosylceramidase beta 1)
- GPR35 (G protein-coupled receptor 35)
- GPR65 (G protein-coupled receptor 65)
- GRP (gastrin releasing peptide)
- GSTP1 (glutathione S-transferase pi 1)
- HAMP (hepcidin antimicrobial peptide)
- HGD (homogentisate 1,2-dioxygenase)
- HLA-A (major histocompatibility complex, class I, A)
- HLA-DRB1 (major histocompatibility complex, class II, DR beta 1)
- HMGB1 (high mobility group box 1)
- ICAM3 (intercellular adhesion molecule 3)
- ICOSLG (inducible T cell costimulator ligand)
- IFITM1 (interferon induced transmembrane protein 1)
- IL10 (interleukin 10)
- IL10RA (interleukin 10 receptor subunit alpha)
- IL10RB (interleukin 10 receptor subunit beta)
- IL17C (interleukin 17C)
- IL18 (interleukin 18)
- IL18R1 (interleukin 18 receptor 1)
- IL1R1 (interleukin 1 receptor type 1)
- IL23R (interleukin 23 receptor)
- IL2RB (interleukin 2 receptor subunit beta)
- IL33 (interleukin 33)
- IL37 (interleukin 37)
- IL4 (interleukin 4)
- IMPDH1 (inosine monophosphate dehydrogenase 1)
- IMPDH2 (inosine monophosphate dehydrogenase 2)
- ITCH (itchy E3 ubiquitin protein ligase)
- ITGB2 (integrin subunit beta 2)
- ITPA (inosine triphosphatase)
- KLRK1 (killer cell lectin like receptor K1)
- LBP (lipopolysaccharide binding protein)
- LIG4 (DNA ligase 4)
- LRBA (LPS responsive beige-like anchor protein)
- MAK (male germ cell associated kinase)
- MEFV (MEFV innate immunity regulator, pyrin)
- MMP9 (matrix metallopeptidase 9)
- NAT1 (N-acetyltransferase 1)
- NAT2 (N-acetyltransferase 2)
- NOD2 (nucleotide binding oligomerization domain containing 2)
- PAPPA (pappalysin 1)
- PIP (prolactin induced protein)
- POLE (DNA polymerase epsilon, catalytic subunit)
- POLK (DNA polymerase kappa)
- PRSS1 (serine protease 1)
- PRSS2 (serine protease 2)
- PTEN (phosphatase and tensin homolog)
- PTPN2 (protein tyrosine phosphatase non-receptor type 2)
- PTS (6-pyruvoyltetrahydropterin synthase)
- PYHIN1 (pyrin and HIN domain family member 1)
- RAC1 (Rac family small GTPase 1)
- RELA (RELA proto-oncogene, NF-kB subunit)
- REN (renin)
- RHO (rhodopsin)
- S100A8 (S100 calcium binding protein A8)
- S100A9 (S100 calcium binding protein A9)
- SAA1 (serum amyloid A1)
- SCD (stearoyl-CoA desaturase)
- SKIC2 (SKI2 subunit of superkiller complex)
- SLC26A3 (solute carrier family 26 member 3)
- SLC29A1 (solute carrier family 29 member 1 (Augustine blood group))
- SLPI (secretory leukocyte peptidase inhibitor)
- SRC (SRC proto-oncogene, non-receptor tyrosine kinase)
- STAT3 (signal transducer and activator of transcription 3)
- STAT4 (signal transducer and activator of transcription 4)
- STAT6 (signal transducer and activator of transcription 6)
- STRADA (STE20 related adaptor alpha)
- TAGAP (T cell activation RhoGTPase activating protein)
- TAT (tyrosine aminotransferase)
- TFPI (tissue factor pathway inhibitor)
- TG (thyroglobulin)
- TGFB1 (transforming growth factor beta 1)
- TLR2 (toll like receptor 2)
- TLR3 (toll like receptor 3)
- TLR4 (toll like receptor 4)
- TNF (tumor necrosis factor)
- TNFAIP3 (TNF alpha induced protein 3)
- TNFRSF1A (TNF receptor superfamily member 1A)
- TNFRSF1B (TNF receptor superfamily member 1B)
- TNFRSF6B (TNF receptor superfamily member 6b)
- TNFSF15 (TNF superfamily member 15)
- TP53 (tumor protein p53)
- TPMT (thiopurine S-methyltransferase)
- TRAF6 (TNF receptor associated factor 6)
- TRIM39 (tripartite motif containing 39)
- TSLP (thymic stromal lymphopoietin)
- TTPA (alpha tocopherol transfer protein)
- TYMS (thymidylate synthetase)
- UBE2L3 (ubiquitin conjugating enzyme E2 L3)
- ULBP1 (UL16 binding protein 1)
- XIAP (X-linked inhibitor of apoptosis)
- ZPBP2 (zona pellucida binding protein 2)
